Intellectual Developmental Disorder with Dysmorphic Facies and Ptosis
Rattus norvegicus, Rat Genome Database disease ontology annotations

An autosomal dominant neurodevelopmental disorder characterized by delayed psychomotor development, intellectual disability, delayed language, and dysmorphic facial features, most notably ptosis/blepharophimosis. (OMIM)

Identifier: DOID:9008892
Synonyms: BRPF1-related condition; IDDDFP
Parent terms: is a ptosis; is a blepharophimosis; is a intellectual disability; is a Facies; is a Psychomotor Disorders; is a Craniofacial Abnormalities
Evidence codes: ISO sequence orthology

Genes annotated directly (2):
- Brpf1 (bromodomain and PHD finger containing, 1): ISO from OMIM; ISO from ClinVar PMID:25741868
- Rpl10l (ribosomal protein L10 like): ISO from ClinVar
